GO term: negative regulation of complement activation, classical pathway
Species: Canis lupus familiaris
Database: Gene Ontology annotations
Description: Any process that stops, prevents, or reduces the frequency, rate or extent of complement activation by the classical pathway.
Identifier: GO:0045959
Synonyms: down regulation of complement activation, classical pathway; down-regulation of complement activation, classical pathway; downregulation of complement activation, classical pathway; negative regulation of complement cascade, classical pathway
Parent terms: is a negative regulation of humoral immune response mediated by circulating immunoglobulin; is a regulation of complement activation, classical pathway; is a negative regulation of complement activation
Regulates: negatively regulates complement activation, classical pathway
Aspect: biological process
Evidence codes: IBA biological aspect of ancestor; IEA electronic annotation

Genes annotated directly (2):
- C4BPB (complement component 4 binding protein beta): involved in, IEA
- SUSD4 (sushi domain containing 4): involved in, IEA

Genes annotated directly: involved in, IBA (4):
- A0A8I3S1U9
- LOC100855476 (C4b-binding protein alpha chain-like)
- LOC102156626 (membrane cofactor protein-like)
- LOC490269 (complement receptor type 2)
